Organism: Homo sapiens
Source: Harmonizome dataset DISEASES Text-mining Gene-Disease Association Evidence Scores
Set type: disease
Association: gene-disease associations from automated text-mining of biomedical literature
Measurement: association by text-mining

Genes (138):
- NPHP1 (nephrocystin 1)
- NPHP4 (nephrocystin 4)
- NPHP3 (nephrocystin 3)
- INVS (inversin)
- UMOD (uromodulin)
- CEP290 (centrosomal protein 290)
- NEK8 (NIMA related kinase 8)
- AHI1 (Abelson helper integration site 1)
- IQCB1 (IQ motif containing B1)
- TMEM67 (transmembrane protein 67)
- APPL1 (adaptor protein, phosphotyrosine interacting with PH domain and leucine zipper 1)
- B9D2 (B9 domain containing 2)
- SDCCAG8 (SHH signaling and ciliogenesis regulator SDCCAG8)
- B9D1 (B9 domain containing 1)
- NEK9 (NIMA related kinase 9)
- RPGRIP1L (RPGRIP1 like)
- CEP164 (centrosomal protein 164)
- GLIS2 (GLIS family zinc finger 2)
- MKS1 (MKS transition zone complex subunit 1)
- XPNPEP3 (X-prolyl aminopeptidase 3)
- CC2D2A (coiled-coil and C2 domain containing 2A)
- TMEM216 (transmembrane protein 216)
- OFD1 (OFD1 centriole and centriolar satellite protein)
- TTC21B (tetratricopeptide repeat domain 21B)
- TINAG (tubulointerstitial nephritis antigen)
- CC2D2B (coiled-coil and C2 domain containing 2B)
- DRC7 (dynein regulatory complex subunit 7)
- ANKS6 (ankyrin repeat and sterile alpha motif domain containing 6)
- WDR19 (WD repeat domain 19)
- INPP5E (inositol polyphosphate-5-phosphatase E)
- RPGRIP1 (RPGR interacting protein 1)
- ARL13B (ARF like GTPase 13B)
- UNC119B (unc-119 lipid binding chaperone B)
- GLIS1 (GLIS family zinc finger 1)
- SLC41A3 (solute carrier family 41 member 3)
- SLC41A1 (solute carrier family 41 member 1)
- RPGR (retinitis pigmentosa GTPase regulator)
- DCTN5 (dynactin subunit 5)
- CNTLN (centlein)
- IFT46 (intraflagellar transport 46)
- SLC41A2 (solute carrier family 41 member 2)
- TCTN2 (tectonic family member 2)
- CEP76 (centrosomal protein 76)
- PKD1 (polycystin 1, transient receptor potential channel interacting)
- C2CD3 (C2 domain containing 3 centriole elongation regulator)
- GON4L (gon-4 like)
- SCAMP3 (secretory carrier membrane protein 3)
- CSPP1 (centrosome and spindle pole associated protein 1)
- SCLT1 (sodium channel and clathrin linker 1)
- PKHD1 (PKHD1 ciliary IPT domain containing fibrocystin/polyductin)
- CYS1 (cystin 1)
- IFT172 (intraflagellar transport 172)
- EXOC5 (exocyst complex component 5)
- MALL (mal, T cell differentiation protein like)
- INPP5A (inositol polyphosphate-5-phosphatase A)
- CCDC28B (coiled-coil domain containing 28B)
- HNF1B (HNF1 homeobox B)
- GLIS3 (GLIS family zinc finger 3)
- SNX3 (sorting nexin 3)
- PKD2 (polycystin 2, transient receptor potential cation channel)
- PACS1 (phosphofurin acidic cluster sorting protein 1)
- IFT88 (intraflagellar transport 88)
- KIF3A (kinesin family member 3A)
- PKD1P6 (polycystin 1, transient receptor potential channel interacting pseudogene 6)
- RHBG (Rh family B glycoprotein)
- PARD6A (par-6 family cell polarity regulator alpha)
- RGPD1 (RANBP2 like and GRIP domain containing 1)
- ANKRD6 (ankyrin repeat domain 6)
- HRAS (HRas proto-oncogene, GTPase)
- CCT3 (chaperonin containing TCP1 subunit 3)
- AVPR2 (arginine vasopressin receptor 2)
- SRC (SRC proto-oncogene, non-receptor tyrosine kinase)
- JADE1 (jade family PHD finger 1)
- NR2E1 (nuclear receptor subfamily 2 group E member 1)
- GLI1 (GLI family zinc finger 1)
- PRICKLE2 (prickle planar cell polarity protein 2)
- DYNC2H1 (dynein cytoplasmic 2 heavy chain 1)
- IFT80 (intraflagellar transport 80)
- ARL2 (ARF like GTPase 2)
- ST3GAL5 (ST3 beta-galactoside alpha-2,3-sialyltransferase 5)
- PATJ (PATJ crumbs cell polarity complex component)
- BBS4 (Bardet-Biedl syndrome 4)
- DVL1 (dishevelled segment polarity protein 1)
- UNC119 (unc-119 lipid binding chaperone)
- ZNF423 (zinc finger protein 423)
- TUBE1 (tubulin epsilon 1)
- ARL3 (ARF like GTPase 3)
- HIF1AN (hypoxia inducible factor 1 subunit alpha inhibitor)
- PCM1 (pericentriolar material 1)
- FAN1 (FANCD2 and FANCI associated nuclease 1)
- PACRG (parkin coregulated)
- PDE6D (phosphodiesterase 6D)
- FZD8 (frizzled class receptor 8)
- ATXN10 (ataxin 10)
- PALS1 (protein associated with LIN7 1, MAGUK p55 family member)
- ANK1 (ankyrin 1)
- RDH12 (retinol dehydrogenase 12)
- RANBP2 (RAN binding protein 2)
- TMPRSS4 (transmembrane serine protease 4)
- WWTR1 (WW domain containing transcription regulator 1)
- LAP3 (leucine aminopeptidase 3)
- TRIM32 (tripartite motif containing 32)
- ILK (integrin linked kinase)
- SIX6 (SIX homeobox 6)
- BCAR1 (BCAR1 scaffold protein, Cas family member)
- NIN (ninein)
- CENPF (centromere protein F)
- AIPL1 (AIP like 1 HSP90 co-chaperone)
- POSTN (periostin)
- ANKH (ANKH inorganic pyrophosphate transport regulator)
- PAX8 (paired box 8)
- PCNT (pericentrin)
- EVC (EvC ciliary complex subunit 1)
- AQP2 (aquaporin 2)
- TNS1 (tensin 1)
- ARPP21 (cAMP regulated phosphoprotein 21)
- LGALS9 (galectin 9)
- MKKS (MKKS centrosomal shuttling protein)
- SNAI1 (snail family transcriptional repressor 1)
- PTK2B (protein tyrosine kinase 2 beta)
- ALMS1 (ALMS1 centrosome and basal body associated protein)
- TBK1 (TANK binding kinase 1)
- CR2 (complement C3d receptor 2)
- CRK (CRK proto-oncogene, adaptor protein)
- NPR1 (natriuretic peptide receptor 1)
- BBS1 (Bardet-Biedl syndrome 1)
- CDC42 (cell division cycle 42)
- MUC1 (mucin 1, cell surface associated)
- GUCY2D (guanylate cyclase 2D, retinal)
- PAX2 (paired box 2)
- LCN2 (lipocalin 2)
- CRB1 (crumbs cell polarity complex component 1)
- OCRL (OCRL inositol polyphosphate-5-phosphatase)
- IRAK1 (interleukin 1 receptor associated kinase 1)
- RCC1 (regulator of chromosome condensation 1)
- CLCN5 (Cl-/H+ antiporter 5)
- ACTN4 (actinin alpha 4)
- APRT (adenine phosphoribosyltransferase)

Gene list: nephronophthisis
An autosomal recessive disease that is characterized by a chronic tubulointerstitial nephritis that progress to terminal renal failure during the second decade (juvenile form) or before the age of 5 years (infantile form) resulting from dysfunction of ciliary proteins (ciliopathy). (Human Disease Ontology, DOID_12712)
